# GCAAGGU

Organism: Mus musculus
Source: miEAA, miRBase Seed family mature

microRNAs (1):
- mmu-miR-679-3p
